Signaling By FGFR3 In Disease R-HSA-5655332
Homo sapiens, Enrichr library Reactome 2022

Set type: genes taking part in a curated pathway
Resource: https://reactome.org/download-data

Genes (21):
FGF23 SOS1 FRS2 FGF17 PIGU FGF16 PIK3R1 FGF9 PLCG1 FGF13 PIK3CA GRB2 FGF5 FGF4 NRAS FGF1 FGF20 FGF8 FGFR3 FGF18 HRAS
